Organism: Drosophila melanogaster
Source: Alliance of Genome Resources curated wild-type expression

Genes expressed here (1):
- pk (prickle): (embryonic stage 16, immunohistochemistry) PMID:21827745

Further genes annotated to more specific terms (8):
- B-H1 (BarH1)
- bon (bonus)
- Con (Connectin)
- gsb (gooseberry)
- gsb-n (gooseberry-neuro)
- stan (starry night)
- trol (terribly reduced optic lobes)
- unc-5 (unc-5)

Structure: larval abdominal segmental nerve
Larval segmental nerve of a larval abdominal segment. These are only found in segments A1-7, as A8 and A9 do not have separate segmental and intersegmental nerves (Campos-Ortega and Hartenstein, 1997). It has two roots, anterior and posterior, both formed from neurons of the same segment as the nerve (Campos-Ortega and Hartenstein, 1997). Proximally it shares a glial sheath with the intersegmental nerve before branching from it at the ventral edge of the ventral oblique muscles (Campos-Ortega and Hartenstein, 1997). A thick, posteriorly directed branch (SNc) leaves the main trunk of the nerve (SNa) and splits into fine branches - 3 carrying axons from the ventral sensory cluster and a 4th carrying efferents to the ventral acute musculature (Campos-Ortega and Hartenstein, 1997). The SNa branch continues dorsally and carries efferent axons innervating the external lateral transverse and lateral oblique muscles and the axons of v'es2 and v'ch1 (Campos-Ortega and Hartenstein, 1997).
Identifier: FBbt:00002197
Synonyms: larval abdominal posterior fascicle; larval abdominal SN; larval segmental nerve of A1-7
Parent terms: is a larval segmental nerve; is a larval abdominal nerve; part of larval abdominal segment A1-7
Child terms with annotated genes: larval segmental nerve branch SNa of A1-7 (7); larval segmental nerve branch SNc of A1-7 (3)
